PMC4384327-12859 2014 432 MOESM6 ESM.pdf-54-DYRK3 DYRK3
Homo sapiens, Enrichr library Rummagene kinases

Study: PMC4384327
Set type: gene sets mined from supplementary tables of open-access papers
Resource: https://rummagene.com/

Genes (60):
- CAT (catalase)
- CCDC14 (coiled-coil domain containing 14)
- CCDC97 (coiled-coil domain containing 97)
- CCHCR1 (coiled-coil alpha-helical rod protein 1)
- CCNF (cyclin F)
- CD276 (CD276 molecule)
- CD63 (CD63 molecule)
- CDK11A (cyclin dependent kinase 11A)
- CDK11B (cyclin dependent kinase 11B)
- CDV3 (CDV3 homolog)
- CFDP1 (chromatin remodeling protein CFDP1)
- CGRRF1 (cell growth regulator with ring finger domain 1)
- CHRFAM7A (CHRNA7 (exons 5-10) and FAM7A (exons A-E) fusion)
- CHRNA7 (cholinergic receptor nicotinic alpha 7 subunit)
- CKAP2 (cytoskeleton associated protein 2)
- CLCN7 (Cl-/H+ antiporter 7)
- CLGN (calmegin)
- CLSTN1 (calsyntenin 1)
- COL4A2 (collagen type IV alpha 2 chain)
- COL4A5 (collagen type IV alpha 5 chain)
- COL6A3 (collagen type VI alpha 3 chain)
- COPS4 (COP9 signalosome subunit 4)
- CPE (carboxypeptidase E)
- CPEB1 (cytoplasmic polyadenylation element binding protein 1)
- CPT1A (carnitine palmitoyltransferase 1A)
- CRTAP (cartilage associated protein)
- CSF1 (colony stimulating factor 1)
- CTR9 (CTR9 component of Paf1/RNA polymerase II complex)
- CTSD (cathepsin D)
- CTSL (cathepsin L)
- CTSV (cathepsin V)
- CYP2E1 (cytochrome P450 family 2 subfamily E member 1)
- DAB2IP (DAB2 interacting protein)
- DACH1 (dachshund family transcription factor 1)
- DAGLB (diacylglycerol lipase beta)
- DBNL (drebrin like)
- DCAF11 (DDB1 and CUL4 associated factor 11)
- DCTN5 (dynactin subunit 5)
- DGKA (diacylglycerol kinase alpha)
- DGKB (diacylglycerol kinase beta)
- DGKD (diacylglycerol kinase delta)
- DGKH (diacylglycerol kinase eta)
- DGKI (diacylglycerol kinase iota)
- DGKK (diacylglycerol kinase kappa)
- DGKQ (diacylglycerol kinase theta)
- DHRS2 (dehydrogenase/reductase 2)
- DLAT (dihydrolipoamide S-acetyltransferase)
- DLGAP5 (DLG associated protein 5)
- DNAJC10 (DnaJ heat shock protein family (Hsp40) member C10)
- DNAJC13 (DnaJ heat shock protein family (Hsp40) member C13)
- DNAJC3 (DnaJ heat shock protein family (Hsp40) member C3)
- DNHD1 (dynein heavy chain domain 1)
- DNM1L (dynamin 1L)
- DPYSL5 (dihydropyrimidinase like 5)
- DSG2 (desmoglein 2)
- DSG3 (desmoglein 3)
- DUT (deoxyuridine triphosphatase)
- DYRK2 (dual specificity tyrosine phosphorylation regulated kinase 2)
- MIX23 (mitochondrial matrix import factor 23)
- UTP4 (UTP4 small subunit processome component)
